Manganese Poisoning
Homo sapiens, DisGeNET, curated associations

UMLS: C0677050
Class: Injury or Poisoning

Associated genes (14):
- BNIP3 (BCL2 interacting protein 3): score 0.30; CTD; 1 papers
- SLC31A1 (solute carrier family 31 member 1): score 0.30; CTD; 1 papers
- CYP2D6 (cytochrome P450 family 2 subfamily D member 6 (gene/pseudogene)): score 0.30; CTD; 1 papers
- HTT (huntingtin): score 0.30; CTD; 1 papers
- IFNG (interferon gamma): score 0.30; CTD; 1 papers
- IL1B (interleukin 1 beta): score 0.30; CTD; 1 papers
- NOS2 (nitric oxide synthase 2): score 0.30; CTD; 2 papers
- PRKN (parkin RBR E3 ubiquitin protein ligase): score 0.30; CTD; 1 papers
- SNCA (synuclein alpha): score 0.30; CTD; 1 papers
- TNF (tumor necrosis factor): score 0.30; CTD; 1 papers
- ATP13A2 (ATPase cation transporting 13A2): score 0.30; CTD; 1 papers
- SLC39A14 (solute carrier family 39 member 14): score 0.30; CTD; 1 papers
- SLC30A10 (solute carrier family 30 member 10): score 0.30; CTD; 2 papers
- SLC39A8 (solute carrier family 39 member 8): score 0.30; CTD; 1 papers
